somite 1
Danio rerio, FishEnrichr library Phenotype GeneRIF Predicted zscore

Set type: genes predicted for the term from their co-expression with genes already linked to it

Genes (98):
- acvr2ba (activin A receptor type 2Ba)
- akap12b (A-kinase anchoring protein 12b)
- apela (apelin receptor early endogenous ligand)
- apln (apelin)
- asb11 (ankyrin repeat and SOCS box containing 11)
- atp2b1a (ATPase plasma membrane Ca2+ transporting 1a)
- aurka (aurora kinase A)
- bmp2b (bone morphogenetic protein 2b)
- bmp7a (bone morphogenetic protein 7a)
- brd2a (bromodomain containing 2a)
- ccnd1 (cyclin D1)
- cdc25b (cell division cycle 25B)
- cdc6 (cell division cycle 6 homolog (S. cerevisiae))
- cdt1 (chromatin licensing and DNA replication factor 1)
- cert1a (ceramide transporter 1a)
- chd7 (chromodomain helicase DNA binding protein 7)
- cnot8 (CCR4-NOT transcription complex, subunit 8)
- ctbp1 (C-terminal binding protein 1)
- ctcf (CCCTC-binding factor (zinc finger protein))
- cxcr4a (C-X-C motif chemokine receptor 4a)
- cyp11a1.1 (cytochrome P450 family 11 subfamily A member 1, tandem duplicate 1)
- cyp17a1 (cytochrome P450 family 17 subfamily A member 1)
- ddx39ab (DExD-box helicase 39Ab)
- desi2 (desumoylating isopeptidase 2)
- dhx33 (DEAH-box helicase 33)
- dkc1 (dyskerin pseudouridine synthase 1)
- dtl (denticleless E3 ubiquitin protein ligase adapter)
- dvl2 (dishevelled segment polarity protein 2)
- elavl1a (ELAV like RNA binding protein 1a)
- elovl7b (ELOVL fatty acid elongase 7b)
- esco2 (establishment of sister chromatid cohesion N-acetyltransferase 2)
- etv4 (ETS variant transcription factor 4)
- etv5b (ETS variant transcription factor 5b)
- eve1 (even-skipped-like1)
- ext2 (exostosin glycosyltransferase 2)
- ezh2 (enhancer of zeste 2 polycomb repressive complex 2 subunit)
- fbl (fibrillarin rRNA 2'-O-methyltransferase)
- ftr82 (finTRIM family, member 82)
- fzd7b (frizzled class receptor 7b)
- gdf3 (growth differentiation factor 3)
- gfi1b (growth factor independent 1B transcriptional repressor)
- gle1 (GLE1 RNA export mediator)
- gna13b (G protein subunit alpha 13b)
- gsc (goosecoid)
- has2 (hyaluronan synthase 2)
- hcfc1a (host cell factor C1a)
- hdac1 (histone deacetylase 1)
- her5 (hairy-related 5)
- her7 (hairy and enhancer of split related-7)
- id1 (inhibitor of DNA binding 1, HLH protein)
- itga2b (integrin subunit alpha 2b)
- kdm2aa (lysine demethylase 2A a)
- kif7 (kinesin family member 7)
- klf17 (KLF transcription factor 17)
- mapk14a (mitogen-activated protein kinase 14a)
- med10 (mediator complex subunit 10)
- med24 (mediator complex subunit 24)
- msna (moesin a)
- mych (myelocytomatosis oncogene homolog)
- nanog (nanog homeobox)
- ncapd2 (non-SMC condensin I complex, subunit D2)
- ncaph (non-SMC condensin I complex, subunit H)
- nipblb (NIPBL cohesin loading factor b)
- nucleolin (nucleolin multifunctional protein)
- pbx4 (pre-B-cell leukemia transcription factor 4)
- pnn (pinin, desmosome associated protein)
- pnrc2 (proline-rich nuclear receptor coactivator 2)
- porcnl (porcupine O-acyltransferase like)
- prrc1 (proline-rich coiled-coil 1)
- rac1a (Rac family small GTPase 1a)
- racgap1 (Rac GTPase activating protein 1)
- rbmx (RNA binding motif protein X-linked)
- ror2 (receptor tyrosine kinase-like orphan receptor 2)
- rrm2 (ribonucleotide reductase M2 polypeptide)
- sae1 (SUMO1 activating enzyme subunit 1)
- sall4 (spalt-like transcription factor 4)
- slc43a1a (solute carrier family 43 member 1a)
- smad5 (SMAD family member 5)
- smarca4a (SWI/SNF related BAF chromatin remodeling complex subunit ATPase 4a)
- snai1a (snail family zinc finger 1a)
- snu13b (SNU13 homolog, small nuclear ribonucleoprotein b (U4/U6.U5))
- snw1 (SNW domain containing 1)
- sox11b (SRY-box transcription factor 11b)
- sox19b (SRY-box transcription factor 19b)
- sox3 (SRY-box transcription factor 3)
- sp1 (sp1 transcription factor)
- ssrp1a (structure specific recognition protein 1a)
- stm (starmaker)
- tbp (TATA box binding protein)
- tbx16 (T-box transcription factor 16)
- tdgf1 (teratocarcinoma-derived growth factor 1)
- tp53 (tumor protein p53)
- ttk (ttk protein kinase)
- uhrf1 (ubiquitin-like with PHD and ring finger domains 1)
- vgll4l (vestigial like 4 like)
- vox (ventral homeobox)
- vrtn (vertebrae development associated)
- zic2b (zic family member 2 (odd-paired homolog, Drosophila) b)
